# IVIC syndrome

Organism: Homo sapiens
Source: Enrichr library Rare Diseases AutoRIF ARCHS4 Predictions
Set type: genes associated with a disease
Resource: https://amp.pharm.mssm.edu/geneshot/

Genes (200):
C5, F11, POGLUT2P1, HSD17B6, CCL3, NEURL3, CCL3L3, ORM1, CFHR2, CD40, BHMT2, CCL3L1, C3, NFKB1, APOA5, FMO5, SERPINF2, G6PC1, HNMT, TNIP3, UGT2B27P, MBL2, CCRL2, PFKFB3, SOCS1,
AKR1C4, CXCL8, CFHR3, CYP2C9, C9, MST1P2, SERPINA4, C2, ADH4, FFAR3, TTL, PLG, TDO2, AFM, ABCB11, GJB1, ADH1A, CD274, ASGR2, CXCL2, UGT1A4, CYP2C8, PLGLB2, EHHADH, PTGS2,
SERPIND1, BAAT, APOF, HP, ACOT12, SERPINC1, SAA4, XXBAC-BPG116M5.17, ACOD1, A1CF, CYP4A11, ORM2, RNF19B, CYP2A6, HRG, SLC22A1, ABCB4, CFHR5, IL10, FGL1, MAT1A, ITIH4, AGXT, ALB, F5,
FTCD, KNG1, F7, GBP7, ADH6, CXCL3, HPR, ZC3H12A, ACSS3, AGT, PLAUR, GCKR, UROC1, ANG, SLAMF7, INSIG1, APCS, SERPINA11, HAO1, SEMA4G, MTND4P20, VTN, PON1, SLC22A7, GPR84,
SHMT1, RP11-404G16.2, IRAK2, HPN, APOB, SLC2A2, ITIH1, ABCG5, APOH, TAT, C8B, ACSM2B, SERPINB2, ARG1, ALDH4A1, CFB, AMBP, C2orf72, SRC, NR1H4, APOA2, SLCO1B1, ASGR1, ITIH2, SERPINA3,
CFHR4, ANGPTL3, SERPINA7, NIPAL4, C4BPA, F13B, C6, ADORA2A, PRODH2, PIPOX, IL1A, CP, C8A, UGT2B7, CYP4A22, TNFSF9, SLC39A14, GPX2, ABCG8, SERPINA5, GYS2, TMPRSS6, IL1B, INHBC, SERPINA1,
ABCC2, ITIH3, UGT2B10, F9, CYP8B1, HPX, CYP2E1, CSF3, SULT1A1, HGFAC, CPB2, PROC, HGD, HYAL1, MMP19, DPYS, SOD2, ABCC6, EPOP, C3P1, VNN1, MSC, IER3, APOC4-APOC2, IL27,
ACSM5, ACSM2A, KMO, HNF4A, SOCS3, MST1, CXCL1, C4A, SLC38A3, IL1RN, UGT2B4, FGG, APOC3, ICAM1, HPD, TRAF1, CFI, PAH, AHSG, F2, FGB, APOC1, FGA, OASL, PCSK6
